Transcription factor: ESR1 (estrogen receptor 1)
Species: Homo sapiens
Database: ChEA3 tissue library, cervix
Content: genes co-expressed with the factor in samples of this tissue

Co-expressed genes (300):
KDR, DCHS1, LTBP2, GSN, SULF1, PDGFRB, SGCD, MYLK, CYS1, LOXL1, PDZRN3, ISLR, NR2F2, LRFN5, PNMA8B, ANKRD35, C1QTNF7, FRZB, SNCAIP, CYP7B1, HYDIN2, MEGF10, HPSE2, DIP2C, THBS2,
BGN, CCDC80, PRR16, MAGEL2, PRLR, CADPS2, GRIA3, RASL12, AEBP1, TRHDE, COL8A2, SFRP4, MFGE8, NDN, COL6A1, TRO, KIAA1755, JCAD, TSPAN9, COL6A2, RSPO1, TAGLN, MMP16, FMOD, COL6A3,
VIM, TEK, TMEM132D, TCF4, ACSS3, RNF144A, ZNF135, MAPK10, XG, THY1, AMOT, TENM4, RP11-578F21.10, ADAM33, MAF, EMILIN1, SCN5A, ABCA9, ALDH1A2, MFAP5, PCDHGA4, KCNMA1, PLEKHH2, COL14A1, MYO1D,
OLFML3, TRIB2, LAYN, TSPAN11, IL33, NFASC, GPRASP1, GNA14, NRP2, PTPRD, TUBA1A, MOXD1, DPP4, PCDHGA3, ADGRL4, SERPING1, PPFIA2, PCDHB5, LRRC32, FAP, PTPN21, SFRP1, BOC, NYNRIN, EPHB6,
ZCCHC24, MDK, C1QTNF5, METTL24, PDGFD, FIBIN, ANK2, PLPP4, TMEM252, MGP, KLF17P2, ZNF532, PRELP, TSHZ3, CPXM1, HEPH, ZNF704, TMEM204, ZNF454, SELENOP, C14orf132, FAT3, COL21A1, MLPH, SCN2A,
PKIG, SGIP1, TAFA5, LRIG1, IL17RD, TRPA1, IRAG1, ABCA6, AKAP19, CLIP2, LCNL1, TMEM200C, CSRNP3, ST8SIA2, VCAM1, MAP6, COL1A1, IGDCC4, DACH1, GPNMB, MFAP4, SPON2, ADCY8, FOXO1, POSTN,
DDAH2, EFEMP2, ECM1, PTN, GPRASP2, CDH11, LRRC17, RCAN2, SNAP91, MXRA5, PAMR1, CORO2B, CSDC2, DACT1, SALL1, DCAF12L2, ZEB1, PGM5, SCUBE2, BRINP1, STON1, LUM, PCDH10, ZNF502, BACE1,
CTSO, FGFR1, PCDHGA12, MAP1A, RUNX1T1, PCDHGA2, NLGN1, PCDHGB7, ARHGAP31, CCL11, ZDHHC1, CCDC178, PTGDR, PCDHGB4, GAS7, CTSK, TMEM215, SPARCL1, CTHRC1, MAP1B, APBB1, CDH13, ADGRL3, SERPINF1, NEFM,
TMEM35A, RBM24, JAZF1, CDO1, PCDHGB2, LRRN1, TCEAL7, MXRA8, HHIPL1, HIC1, HSPB2-C11orf52, EPS8, RXFP1, GREM1, KCND2, TMEM200A, NIPAL2, DOK5, LRCH2, LARGE1, SLC5A9, SYNPO2, ADAMTS7, NAP1L3, STMN2,
PLXDC2, TP53INP1, CTTNBP2, TNFSF12, FNDC4, MMP2, TSPYL5, HSPB6, PCDHA6, DCN, ASTN1, SPATA18, C1R, RAB9B, PEG3, OLFML1, SLC7A8, CLIP3, F2R, MTCL3, ZNF853, PBXIP1, LOC100421166, EDA2R, FNDC1,
MICAL1, XPNPEP2, RSPO2, FAM162B, ZNF521, PRSS35, PCDHGA11, C1S, DRAM1, COL1A2, FBLN5, CATSPERT, AR, ALDH1A1, SNX9, TPST1, WT1, NREP, ACE, TMEM98, CASP12, SRPX2, GNG8, SOD3, HFM1,
CNRIP1, KRTAP1-5, KANK2, CNTN4, NBPF14, VCAN, PCDH18, SPHKAP, RARB, PTGFR, LRRN4CL, PLEKHA4, COL24A1, HSPB2, MMP23A, DPYSL3, BTNL2, CHRM2, SHC3, ANGPTL2, DIXDC1, GTF2A1L, HOXD12, LAMA2, RP11-566K19.5
